Organism: Homo sapiens
Source: GenCC gene-disease validity submissions

Shown not to apply (1):
- MPST (mercaptopyruvate sulfurtransferase): no known disease relationship (autosomal recessive, ClinGen) PMID:16545926 PMID:32012740

Disease: encephalopathy due to beta-mercaptolactate-cysteine disulfiduria
Identifier: MONDO:0009585
